Disease: epidermolysis bullosa simplex 1C
Species: Homo sapiens
Database: Rat Genome Database disease ontology annotations
Description: An epidermolysis bullosa simplex that is characterized by skin blistering that begins anytime between childhood and adulthood and is usually limited to the hands and feet and that has material basis in heterozygous mutation in the keratin-14 gene (KRT14) on chromosome 17q21.
Identifier: DOID:0080510
Synonyms: Acral Form EBS; EBS1C; Epidermolysis Bullosa of Hands and Feet; epidermolysis bullosa simplex 1C, Weber-Cockayne type; epidermolysis bullosa simplex localized type; epidermolysis bullosa simplex Weber-Cockayne type
Parent terms: is a autosomal dominant disease; is a epidermolysis bullosa simplex
Evidence codes: IAGP association of genotype and phenotype

Genes annotated directly (3):
- ITGB4 (integrin subunit beta 4): IAGP from ClinVar PMID:11328943
- KRT14 (keratin 14): IAGP from ClinVar; IAGP from OMIM; IAGP from ClinVar PMID:11710919; 2 more
- KRT5 (keratin 5): IAGP from ClinVar PMID:16098032; IAGP from ClinVar PMID:16786515; IAGP from ClinVar PMID:20199538; 1 more
